Organism: Xenopus laevis
Source: Alliance of Genome Resources disease annotations
Evidence codes: IEA electronic annotation

Associated genes (2):
- nr3c2.L (nuclear receptor subfamily 3 group C member 2 L homeolog): implicated via orthology, IEA based on NR3C2 (Hsa)
- nr3c2.S (nuclear receptor subfamily 3 group C member 2 S homeolog): implicated via orthology, IEA based on NR3C2 (Hsa)

Disease: autosomal dominant pseudohypoaldosteronism type 1
A pseudohypoaldosteronism characterized by Salt wasting resulting from renal unresponsiveness to mineralocorticoids that has material basis in heterozygous mutation in the NR3C2 gene on chromosome 4q31.
Identifier: DOID:0060855
Synonyms: autosomal dominant PHA 1; PHA1A; pseudohypoaldosteronism, type I, autosomal dominant; pseudohypoaldosteronism, type I, dominant
Parent terms: is a autosomal dominant disease; is a pseudohypoaldosteronism
